Gene set: INPP4B
Species: Homo sapiens
Database: Harmonizome dataset Pathway Commons Protein-Protein Interactions
Description: inositol polyphosphate-4-phosphatase, type II, 105kDa. INPP4B encodes the inositol polyphosphate 4-phosphatase type II, one of the enzymes involved in phosphatidylinositol signaling pathways. This enzyme removes the phosphate group at position 4 of the inositol ring from inositol 3,4-bisphosphate. There is limited data to suggest that the human type II enzyme is subject to alternative splicing, as has been established for the type I enzyme. [provided by RefSeq, Jul 2008] (NCBI Entrez Gene Database, 8821)
Link: http://www.ncbi.nlm.nih.gov/gene/8821
Set type: interacting protein
Association: protein-protein associations from low-throughput or high-throughput protein-protein interaction data
Measurement: association by data aggregation

Genes (233):
PDIA3 UBC RPS24 DAGLB UGDH TMX1 HSPA5 GOT1 CLTC ALDOA PRDX2 PCK2 CLTCL1 HDHD5 RPS2 KRT10 EZR DDX3X RAB10 TXN HYOU1 TUBA3C SEC23A ECPAS ARPC4
ATIC YBX1 YWHAE PFKP TUBA1B PRXL2A AARS1 ASNS AP3D1 RAB7A MARK2 HSPE1 CDK5 PKLR SLC3A2 MYH10 RPS11 RPL18 CAND1 HSP90B1 COPA SSBP1 ENO1 HUWE1 KYNU
GSN RPS16 PFKL ESYT1 FLNB SPTAN1 EEF1G TPI1 HEBP2 GANAB PFN1 ANXA2 TUBB3 PSMC6 ACLY ATP5F1B ABAT ACTN4 RAN PSMC1 ACTN1 GAPDH PDIA4 HNRNPK PUS1
HADHA PHGDH RUVBL1 PABPC1 PSMD2 ELAVL1 WDR1 ANP32B HSPD1 YWHAB KRT19 NUMA1 RAB1A ARHGAP1 PGM2 RACK1 CS CCT7 CNDP2 NPEPPS G6PD TUBA1A XPO5 PRKDC ACAA1
PRDX3 EEF1A1 ABCF1 TAGLN2 PGK1 NME2 VCP COPG1 FIS1 RAP2C CAD TUBB1 NIF3L1 IQGAP1 PPP2R2D DNM1L PLCB3 MTHFD1 CTSD HSPA9 TNPO2 HSPA1B AHNAK TUBB4B PSMB2
RPL31 SARS1 CTTN KRT18 PRKAR2A EEF1A2 PSMA5 YBX3 RPS25 RPS10 ARF1 TRIM25 GARS1 FASN OPA1 PCBP1 XRCC6 HSPB1 NHERF1 NACA IDH1 TPM1 PYGB NME1 RPS19
TIMM44 SF3B1 APEX1 PRDX1 FLNA ETFA EIF4A1 ANP32A MOGS NPM1 RPLP0 RTCB SYNCRIP HNRNPA2B1 MDH2 OXSR1 MYH9 NSDHL IDH2 ACO2 SHMT2 YWHAZ LDHA PSMA7 TUBB
BZW1 ZNFX1 DHX9 TKT PKM HSP90AB1 DHX29 MED14 ALDOC RPS14 EEF2 HSP90AA1 CUL3 PRPF8 DTD1 CDK2 TRIM28 P4HB TRAP1 DYNC1H1 PSMD6 ACAD9 IPO7 DCPH1 UBE2L3
ACTB TMED10 KPNB1 VCL CLIC1 DSP JUP MCM5 ACTC1 TUBB2A FKBP1A SEC22B FERMT2 HSPA8 VPS45 OTUB1 TUBA1C HSPH1 HADHB RPS7 KRT77 SYNE1 CFL1 ATP2A2 EIF4G3
PRDX6 KRT8 CSE1L SIN3A GPI GTF3C4 XRCC5 CDC73
